GTPase activity
Saccharomyces cerevisiae S288C, Gene Ontology annotations

Catalysis of the reaction: GTP + H2O = GDP + H+ + phosphate.

Identifier: GO:0003924
Parent terms: is a ribonucleoside triphosphate phosphatase activity
Child terms with annotated genes: G protein activity (12); GTPase-dependent fusogenic activity (1)
Aspect: molecular function
Evidence codes: EXP inferred from experiment; IBA biological aspect of ancestor; IDA direct assay; IEA electronic annotation; IMP mutant phenotype; ISA sequence alignment; ISS sequence or structural similarity; NAS non-traceable author statement

Genes annotated directly (69):
- NUG1 (RNA-binding GTPase NUG1): enables, IDA PMID:16803892
- SEY1 (dynamin-like GTPase SEY1): enables, IMP PMID:19665976; IBA; IEA
- LSG1 (ribosome biogenesis GTPase LSG1): enables, IEA; IBA; ISS PMID:16209721
- GPN2 (GTPase GPN2): enables, ISS; IBA; IEA; ISS PMID:23267056
- RHO3 (Rho family GTPase RHO3): enables, IDA PMID:10526184; IEA; IBA
- RIA1 (GTPase RIA1): enables, IDA PMID:11779510; IEA; IBA
- YPT52 (Rab family GTPase YPT52): enables, IDA PMID:11210571; IMP PMID:8163546; IEA; IBA
- GTR2 (Gtr2p): enables, IDA PMID:26387955; ISS; IBA
- VPS21 (Rab family GTPase VPS21): enables, IDA PMID:11210571; IMP PMID:8163546; IEA; IBA
- CDC42 (Rho family GTPase CDC42): enables, IDA PMID:11591390; IEA; ISS; IBA
- YPT11 (Rab family GTPase YPT11): enables, IEA; IBA; ISA (part of mitochondrion inheritance; occurs in mitochondrion) PMID:23427260; ISA (part of endoplasmic reticulum inheritance) PMID:23427260; 1 more
- GUF1 (GTPase GUF1): enables, IDA PMID:16415861; IEA
- ZNG1 (GTP-dependent zinc transferase): enables, IDA PMID:35584675
- ARL1 (Arf family GTPase ARL1): enables, IDA PMID:9388248; IEA
- GPA1 (guanine nucleotide-binding protein subunit alpha): enables, IDA PMID:11394869; IMP PMID:1900495; IEA
- MTG1 (putative GTPase MTG1): enables, IBA; ISA (part of mitochondrial large ribosomal subunit assembly) PMID:12808030
- CDC12 (septin CDC12): enables, IDA PMID:14993234; IBA
- RHO4 (Rho family GTPase RHO4): enables, IDA PMID:10526184; IEA; ISS; IBA
- IFM1 (translation initiation factor 2): enables, IDA PMID:12729623; IEA
- RHO5 (Rho family GTPase RHO5): enables, IDA PMID:11591390; IMP (part of positive regulation of adenylate cyclase-activating G protein-coupled receptor signaling pathway) PMID:40924759; IEA; IBA
- TUB2 (beta-tubulin): enables, IMP (part of cytoplasmic microtubule organization) PMID:8171338; IEA
- SAR1 (Arf family GTPase SAR1): enables, IDA PMID:8419365; IDA PMID:9756629; IEA; IBA
- GPA2 (guanine nucleotide-binding protein subunit alpha): enables, IDA PMID:16924114; IMP PMID:9384580; IEA
- GSP2 (Ran GTPase GSP2): enables, IEA; IBA; ISA PMID:8455603
- DDR48 (DNA damage-responsive protein 48): enables, IDA PMID:8444852
- FUN12 (translation initiation factor eIF5B): enables, IMP PMID:12471154; IDA PMID:12507428; IDA PMID:16461768; IDA PMID:17189426; 3 more
- EST3 (telomerase subunit EST3): enables, IDA PMID:20884318; IMP PMID:20884318
- DNM1 (dynamin-related GTPase DNM1): enables, IDA PMID:11553714; IDA PMID:16186251; IMP PMID:16272155; IDA (regulates vesicle organization) PMID:21170049; 2 more
- ARL3 (Arf family GTPase ARL3): enables, IDA PMID:9920936; IEA; IBA
- RAS1 (Ras family GTPase RAS1): enables, IDA PMID:14674766; IMP PMID:6327067; IEA; ISS; 1 more
- RHO1 (Rho family GTPase RHO1): enables, IDA PMID:11591390; IDA PMID:7962098; IEA; ISS; 1 more
- GTR1 (Rag GTPase GTR1): enables, IDA PMID:22726655; IDA PMID:23716719; ISS; IBA
- RAS2 (Ras family GTPase RAS2): enables, IDA PMID:8106517; IEA; ISS; IBA
- YPT53 (Rab family GTPase YPT53): enables, IDA PMID:11210571; IMP PMID:8163546; IEA; IBA
- TUF1 (translation elongation factor Tu): enables, IDA PMID:3301847; IEA
- TEM1 (Ras family GTPase TEM1): enables, IDA PMID:12048186; IDA (has input BFA1; has input BUB2) PMID:25658911; IEA; IBA
- YPT7 (Rab family GTPase YPT7): enables, IDA PMID:11210571; IEA
- HBS1 (ribosome dissociation factor GTPase HBS1): enables, IDA PMID:20947765; IEA; IBA
- MGM1 (dynamin-related GTPase MGM1): enables, IDA PMID:19236101; IDA PMID:19752025; IDA PMID:32041880; IEA; 2 more
- SRP54 (RNA-binding signal recognition particle subunit SRP54): contributes to, IBA | enables, IEA; ISS
- SNU114 (U5 snRNP GTPase SNU114): enables, IMP PMID:9233818; IEA; IBA
- RSR1 (Ras family GTPase RSR1): enables, IDA PMID:1910037; IEA; IBA
- YPT32 (Rab family GTPase YPT32): enables, IDA PMID:11210571; IEA; IBA
- BMS1 (GTPase BMS1): enables, IDA PMID:16307926; IMP PMID:16307926; EXP PMID:16376378; IBA
- ARF1 (Arf family GTPase ARF1): enables, IDA PMID:8816753; IEA; ISS
- MEF2 (mitochondrial elongation factor MEF2): enables, IEA; IBA; ISS PMID:19716793
- EFT2 (elongation factor 2): enables, IDA PMID:16950777; IDA PMID:29069440; IEA; IBA
- YPT6 (Rab family GTPase YPT6): enables, IDA PMID:11210571; IEA; IBA
- TUB3 (alpha-tubulin TUB3): enables, ISS
- GSP1 (Ran GTPase GSP1): enables, IDA PMID:7744835; IDA PMID:7816822; IDA PMID:9305944; IEA; 1 more
- ARF2 (Arf family GTPase ARF2): enables, IDA PMID:8816753; IEA
- GEM1 (ERMES complex Ca(2+)-binding regulatory GTPase GEM1): enables, IMP PMID:15479738; IEA; IBA
- RHO2 (Rho family GTPase RHO2): enables, IDA PMID:10526184; IDA PMID:11591390; IEA; ISS; 1 more
- SEC4 (Rab family GTPase SEC4): enables, IDA PMID:2111819; IEA; IBA
- TUB1 (alpha-tubulin TUB1): enables, ISS
- RHB1 (putative GTPase RHB1): enables, IEA; ISS; IBA; ISS PMID:10753927
- YPT1 (Rab family GTPase YPT1): enables, IDA PMID:3311726; IDA PMID:9447979; IEA; IBA
- FZO1 (mitofusin): enables, IDA PMID:19812251; IEA; IBA
- NPA3 (GTPase NPA3): enables, IDA PMID:21844196; EXP PMID:26711263; IEA; IBA
- VPS1 (dynamin-like GTPase VPS1): enables, IDA (part of retrograde transport, endosome to Golgi; part of membrane fission) PMID:42477131; IMP (part of retrograde transport, endosome to Golgi; part of membrane fission) PMID:42477131; IDA PMID:8299420; IEA; 1 more
- GCD11 (translation initiation factor eIF2 subunit gamma): enables, EXP PMID:3888990; IEA
- NOG2 (putative GTPase NOG2): enables, ISS PMID:11583615; ISS PMID:24240281
- GPN3 (putative signal sequence-binding GTPase GPN3): enables, ISS; IBA; IEA; ISS PMID:23267056
- EFT1 (elongation factor 2): enables, IDA PMID:16950777; IDA PMID:29069440; IEA; IBA
- CDC10 (septin CDC10): enables, IDA PMID:14993234; IBA
- ARF3 (Arf family GTPase ARF3): enables, IDA PMID:8063710; IEA
- CDC6 (AAA family ATPase CDC6): enables, IDA PMID:8083240
- YPT31 (Rab family GTPase YPT31): enables, IDA PMID:11210571; IEA; IBA
- SUP35 (translation termination factor GTPase eRF3): enables, IDA PMID:34413231; IEA; IBA

Genes annotated directly: enables, IEA (4):
CIN4, MSS1, RBG1, RBG2

Genes annotated directly: enables, IEA; IBA (7):
MEF1, MTG2, SKI7, TEF1, TEF2, YHR022C, YPT10

Genes annotated directly: enables, IBA (8):
CDC11, CDC3, NOG1, SHS1, SPR28, SPR3, SRP101, TSR1

Complexes and other annotated entities (9):
- DOM34-HBS1 ribosome dissociation complex: enables, IDA PMID:20947765
- EGO complex: enables, NAS PMID:26206314
- Elongation Factor eEF1 complex, variant CAM1: enables, IDA PMID:3528160
- Elongation Factor eEF1 complex, variant TEF4: enables, IDA PMID:3528160
- ERF1-ERF3 translation release factor complex: enables, NAS PMID:25001285
- GSE complex: enables, NAS PMID:16732272
- RCL1-BMS1 40S ribosomal subunit maturation complex: enables, NAS PMID:25064857
- Signal recognition particle: enables, NAS PMID:7925282
- Signal recognition particle receptor complex: enables, NAS PMID:9679135
